normal protein localization to mitotic spindle pole body during anaphase
Schizosaccharomyces pombe, PomBase single-locus phenotype annotations

A cell phenotype observed in the vegetative growth phase of the life cycle in which the localization of a protein to the mitotic spindle pole body is normal (i.e. indistinguishable from wild type) during anaphase.

Identifier: FYPO:0007568
Synonyms: normal protein localisation to mitotic spindle pole body during anaphase; normal protein localization to mitotic spindle pole body during anaphase during vegetative growth; normal protein localization to mitotic spindle pole body during anaphase of mitotic cell cycle; normal protein localization to spindle pole body during mitotic anaphase
Parent terms: is a normal protein localization to mitotic spindle pole body during mitosis

Genes whose perturbation gives this phenotype (3):
- mob1 (Sid2-Mob1 kinase complex regulatory subunit Mob1): mob1delta (deletion, microscopy) PMID:10769201
- pab1 (serine/threonine protein phosphatase PP2A regulatory subunit B-55 Pab1): pab1-4 (unknown, Not assayed or wild type, microscopy) PMID:20876564
- sid1 (PAK-like GC kinase Sid1): sid1-C (partial_amino_acid_deletion, Not assayed or wild type, Co-immunoprecipitation experiment) PMID:11384993; sid1-K38R (amino_acid_mutation, Not assayed or wild type, Co-immunoprecipitation experiment) PMID:11384993
